Organism: Homo sapiens
Source: Harmonizome dataset PFOCR Pathway Figure Associations 2023
Set type: pathway

Genes (18):
TIRAP TLR4 TLR2 IRF3 TRAF3 IRF7 IRAK1 TLR7 TRAF6 TLR3 TLR5 TLR9 IRAK4 IRAK2 TBK1 TLR1 MYD88 TLR6

Gene set: PMC2785474__F2
TLR signaling (an example in macrophages and dendritic cells) (Pathway Figure Optical Character Recognition, )
Study: PMC2785474
Link: https://pfocr.wikipathways.org/figures/PMC2785474__F2.html
